# cellular response to interleukin-6 (GO:0071354)

Organism: Homo sapiens
Source: miEAA, GO Annotations mature

microRNAs (2):
- hsa-miR-125b-5p
- hsa-miR-149-3p
